Gene list: carbohydrate phosphorylation (GO:0046835)
Species: Drosophila melanogaster
Database: FlyEnrichr library GO Biological Process 2018
Set type: genes annotated to a Gene Ontology biological process

Genes (12):
CG3544 CG3534 CG12289 CG7328 CG7551 Gnptab CG7335 CG13369 Ipk1 CG17010 Nagk Pfrx
